Organism: Homo sapiens
Source: miEAA, miRPathDB WikiPathways mature

microRNAs (68):
hsa-miR-101-3p hsa-miR-1178-5p hsa-miR-1183 hsa-miR-1225-5p hsa-miR-124-3p hsa-miR-125a-5p hsa-miR-125b-5p hsa-miR-126-3p hsa-miR-1273h-3p hsa-miR-1295b-5p hsa-miR-135a-3p hsa-miR-141-3p hsa-miR-142-5p hsa-miR-145-5p hsa-miR-148a-3p hsa-miR-155-5p hsa-miR-15a-5p hsa-miR-15b-5p hsa-miR-18a-5p hsa-miR-195-5p hsa-miR-19a-3p hsa-miR-200a-3p hsa-miR-200b-3p hsa-miR-203a-3p hsa-miR-203a-5p
hsa-miR-21-5p hsa-miR-218-1-3p hsa-miR-223-3p hsa-miR-23b-3p hsa-miR-29a-3p hsa-miR-29b-1-5p hsa-miR-29b-3p hsa-miR-300 hsa-miR-302c-3p hsa-miR-30a-5p hsa-miR-30c-5p hsa-miR-3130-5p hsa-miR-323a-3p hsa-miR-340-5p hsa-miR-34b-3p hsa-miR-34c-3p hsa-miR-371b-3p hsa-miR-381-5p hsa-miR-424-5p hsa-miR-4482-5p hsa-miR-450a-2-3p hsa-miR-452-5p hsa-miR-455-5p hsa-miR-4676-3p hsa-miR-4720-3p
hsa-miR-4735-3p hsa-miR-4763-5p hsa-miR-4804-3p hsa-miR-497-5p hsa-miR-503-3p hsa-miR-520f-3p hsa-miR-5571-3p hsa-miR-574-3p hsa-miR-582-5p hsa-miR-618 hsa-miR-6750-5p hsa-miR-6822-5p hsa-miR-6834-5p hsa-miR-6838-5p hsa-miR-6857-5p hsa-miR-6894-3p hsa-miR-892c-3p hsa-miR-98-5p

microRNA set: Interferon type I signaling pathways
